Organism: Xenopus tropicalis
Source: Alliance of Genome Resources disease annotations
Evidence codes: IEA electronic annotation

Associated genes (3):
- cacna1c (calcium channel, voltage-dependent, L type, alpha 1C subunit): implicated via orthology, IEA based on CACNA1C (Hsa), Cacna1c (Mmu), Cacna1c (Rno), egl-19 (Cel)
- cacna1f (calcium channel, voltage-dependent, L type, alpha 1F subunit): implicated via orthology, IEA based on egl-19 (Cel)
- cacna1s (calcium channel, voltage-dependent, L type, alpha 1S subunit): implicated via orthology, IEA based on egl-19 (Cel)

Disease: Timothy syndrome
A syndrome characterized by cardiac, hand/foot, facial, and neurodevelopmental features that has material basis in heterozygous mutation in the CACNA1C gene on chromosome 12p13.33. The two forms are type 1 (classic) and type 2, a rare form that has material basis in mutations in a transcript variant of the CACNA1C gene.
Identifier: DOID:0060173
Synonyms: long QT syndrome with syndactyly; TS
Parent terms: is a autosomal dominant disease; is a syndactyly; is a autistic disorder; is a long QT syndrome
